IRF3 (interferon regulatory factor 3)
Homo sapiens, ChEA3 tissue library, cervix

Content: genes co-expressed with the factor in samples of this tissue

Co-expressed genes (300):
ASIC3 OGFR MBOAT7 PRRT1 GALNS CC2D1A LPAR2 GDI1 SAMD10 CCER2 ANO8 CRYBB3 MEF2B GCGR TNNI3 BTBD2 MED25 MINK1 FAM131C FBXL16 PTPN23 EMD ANKRD13B INO80E CLDND2
BORCS8-MEF2B DNAAF3 SMIM45 FAM167B RNF44 PTOV1 HOXD9 TNK2 TMEM94 LGALS3BP RP11-5A19.5 SAMD1 CDC37 AGPAT1 ATN1 METTL26 MBD6 PPDPF ZNF579 EPS8L2 RASSF1 GMIP RHBDF2 AP3D1 HSD17B1P1
TMUB1 CYBA KDELR1 DOT1L CLDN9 PRKCSH FAM234A AKAP17A DMTN CSK PLPPR2 DCST2 SH2B2 ORAI1 RAB11B ANKRD52 GRIN2D CAMSAP3 RP13-104F24.3 BCKDK DDA1 IQSEC2 B4GALT3 PEMT SNRNP70
ZMIZ2 UBE2O HOXB5 RAB40C PARP3 UNC93B1 WBP2 PFKL AGAP3 FCHO1 MAP2K7 FRS3 REPIN1 SETD1A DAZAP1 TMEM259 GYS1 BSG ROGDI PRR14 SCAMP2 ENTREP3 MAP3K10 TMEM214 FHOD1
KMT5C RNF208 AC004985.12 NAA80 SLC25A28 PYCR1 TMEM132A KLF16 SF3A2 ADAMTSL5 RGL3 CD320 MPG GTF2H4 STX10 CRTC2 ALG3 RP11-274B21.4 BCAT2 MST1R MLF2 GAA DNAAF5 R3HDM4 AC000095.9
PRKCD PRMT1 ZNF524 ENTPD2 MEN1 GIT1 PTBP1 BAZ2A AUP1 TBC1D9B PCSK4 PAQR4 VKORC1 POFUT2 KRTAP5-1 MOGS ADAM15 YJEFN3 BAG6 RRAS RP4-740C4.5 FBRSL1 RTL8A PPP1R13L PCGF2
NLRX1 MAP1S MATK C6orf136 SLC45A3 TRAF7 OAF LTBP4 CDK18 RTL8C MSLN LDHD LHPP TWF2 P4HB CNNM4 UNC119 CBX2 C19orf73 COPE ZNF865 SEMA3B CCDC137 CA11 SSTR5
AC112497.1 CARM1 SYNGR2 SHKBP1 MADCAM1 ZNF385A STRA13 LIN7B PIERCE1 CHKB-CPT1B TRIP10 ATG4B ULK3 SOX13 SHFL LMAN2 PRR12 SLC29A1 TRABD NR2F6 SLC39A3 MRPL4 HYAL2 IMPDH1 POMGNT2
U2AF2 UCN ABCA2 NMRAL1 GET4 IGSF8 SCAF1 BCL9L WIZ FAAH NR1H2 FKBP8 CCDC124 ADM5 SEZ6L2 HYAL3 TEAD4 GPR108 TMEM147 ZYX RP11-460E7.8 SCAP CBS HSPBP1 FLYWCH1
RPL18 MRPL38 SCNN1D FITM1 GTPBP6 USP35 AC005077.14 ASPHD1 STX1A CDPF1 GNMT SCAMP3 PPFIA3 SH3GL1P3 CTSZ PRRC2A RAVER1 DVL3 ABCD1 YIPF2 TSC22D4 PPM1J ZNF784 MKNK2 CPTP
TMEM109 PDIA4 GORASP1 TMEM63B PAQR6 MANF DNM2 KCNQ4 YIF1B SRRT UBQLN4 PRKCG JOSD2 CDC42EP1 SLC39A7 PDGFB LPCAT4 RNPEPL1 TMEM37 SOX12 ARRDC2 ZNF768 SAMD4B RP4-583P15.15 ACD
TMCC2 CDR2L TTC9B STARD3 NCLN ENGASE MED24 PTPRF TCF3 GGA3 PPP6R1 HAPLN2 PRSS21 CTSA CLSTN3 LENG8 HSF4 EGFL7 TLE5 RASSF7 THOP1 NOL3 NLGN2 RAD23A AGPAT2
